HES5 (hes family bHLH transcription factor 5)
Homo sapiens, ChEA3 tissue library, lung

Content: genes co-expressed with the factor in samples of this tissue

Co-expressed genes (300):
NRARP, HES1, UPK2, ALPP, ZNF628, KLK7, TACSTD2, TMEM278, RNF224, MUC20, RP11-719K4.3, KLK5, SOWAHB, SEMA3F, CLDN4, RP1-144C9.2, FOXO6, TRIM29, SLC10A6, ECEL1P1, SPEM1, IRF2BPL, CITED4, OR2L8, PTGES,
OR2L9P, EPN3, ALDH1A3, IGHV3-65, RP11-241I20.5, IGKV2-10, AMN, IGKV1OR2-11, IGKV1OR2-9, SLC39A1, C1QTNF4, PANX2, CTTN, LINC02572, RP11-398A8.2, IGKV1D-35, RP11-174O3.4, OBSL1, CAPN1, IGLCOR22-1, THEM7P, PPL, TNFRSF21, IGFBP3, IGHV7-34-1,
TMEM184B, HMGA1P5, ZNF687, WNT7B, PLXNB2, ALK, MICALL1, CST5, RP13-672B3.2, ATP6V1B1, SLC34A3, IGLV5-37, KRT13, IGKV2-18, TPRN, SACK1H, NAT2, JDP2, LRP5, RP11-178L8.4, LTBP3, RP11-989E6.13, RP11-598D12.4, RNF223, RBBP8NL,
TRIM17, THAP12P8, ILDR1, KRT78, TMEM238, CHPF, UBALD1, IGKV2OR22-4, SLC6A9, SRMS, RIPK4, TLE1, CLDN7, TARS2, MAB21L4, IGHVII-31-1, NHSL3, CDC42BPG, CCL1, C2CD4B, IGHV3-6, CH507-9B2.1, CGN, PLEKHG6, TMEM139,
MAL, BMF, BCR, BUB1B-PAK6, IGHV3-54, C6orf132, TUFT1, PPT2, IGKJ3, RP11-762N20.1, BCL9L, S100A14, B3GNT3, GPR78, MEX3D, CRTC2, ZFPM1, LENEP, RP13-766D20.1, MARK2, JUP, PI4KB, CCND1, ECI1, CTA-313A17.2,
FOXA1, GRHL3, SP6, CTB-127M13.1, SLC29A3, BP-2171C21.6, PRSS22, AC009065.1, TMC4, TMPRSS13, SHISA8, BP-2171C21.5, GOLPH3, CLDN9, MRPL9, SPNS2, IVL, DAO, IGHV3-75, IGKV3D-7, ITPRIPL2, VPS72, TMEM198, PIP5K1A, ENSA,
NCOR2, NFKBIA, NKX6-1, TTLL12, FUT3, ST14, ARMC5, JTB, MYADML2, IGLV3-16, TBL3, RXRA, IGLL3P, PAQR4, RP11-736N17.9, AGRN, DAP, RAB40C, PPFIA1, LY6G6C, PICK1, SF3B4, TNRC18, SRP54, EDC3,
SHB, PACSIN1, GREP1, SPINT1, REPIN1, ADORA2BP1, CTD-2542C24.14, S100A16, TTC9, EXOC3, C2CD4D, PSCA, LHX5, ZNF205, BAZ1A, FBRSL1, HOXC10, CHERP, RHOV, C22orf23, VGLL1, PCSK4, PSMD4, GNAT1, MAP1S,
RAVER1, VASN, SCNN1A, JPH2, RNF44, C8orf82, DENND4B, MEIKIN, SOX15, GIPC1, PCNX3, CTXN1, ILF2, SULF2, AGFG2, RAB19, RP11-404F10.6, TRAF4, TRAF7, ZNF865, CAMSAP3, EPHB6, ANXA11, DOK7, IGHV3-60,
DUXAP2, TREHP1, IGHV3OR16-16, OLFM5P, TMEM52, BSPRY, KLK8, MYH14, GPC1, FBXL19, SPRR2F, CPTP, DUS1L, CNNM4, RP5-878I13.2, EPS8L1, GDF15, DIS3L2P1, PSMA6, CORO1B, FABP9, GPRC5A, KDF1, IGHV3-25, PALM3,
TELO2, SH3GLB2, IGHV3-63, DAGLA, SEZ6L2, TAF6L, EVPLL, RPS26P21, RP1-4G17.5, CYP1A1, MROH6, C1orf122, GALNT12, SFN, SSH3, OVOL1, RP11-757F18.3, LRRC24, ZBED10P, TJP2, PKN1, ABTB2, KLK10, CIMAP1D, EEF1A2,
OSR2, KISS1R, ACHE, FBRS, REEP6, MEIS3P1, CACNG4, ESRRA, ANXA8, TJP3, L1CAM, ARHGEF16, CERS2, KRT16, SELE, ZER1, CTB-60B18.23, GATA2, MLST8, IGHV3-52, MIDN, DOCK3, SORCS2, CYSRT1, ENDOG
